microRNA set: GALC
Species: Homo sapiens
Database: miEAA, miRTarBase mature

microRNAs (15):
hsa-let-7f-5p, hsa-miR-140-5p, hsa-miR-155-5p, hsa-miR-3127-3p, hsa-miR-3606-3p, hsa-miR-4768-5p, hsa-miR-513a-3p, hsa-miR-513c-3p, hsa-miR-548c-3p, hsa-miR-6756-3p, hsa-miR-6809-3p, hsa-miR-6832-3p, hsa-miR-6833-3p, hsa-miR-6845-3p, hsa-miR-6873-3p
